# PD091279

Organism: Homo sapiens
Source: Probes & Drugs

Targets (4):
- OPRD1 (opioid receptor delta 1): cellular pActivity 6.12
- OPRK1 (opioid receptor kappa 1): cellular pActivity 6.65
- OPRL1 (opioid related nociceptin receptor 1): cellular pActivity 8.3
- OPRM1 (opioid receptor mu 1): cellular pActivity 6.4
